Disease: xeroderma pigmentosum group G
Species: Mus musculus
Database: Rat Genome Database disease ontology annotations
Description: A xeroderma pigmentosum that has material basis in homozygous or compound heterozygous mutation in the ERCC5 gene on chromosome 13q33.
Identifier: DOID:0110849
Synonyms: xeroderma pigmentosum, complementation group G; XP7; XPG; XPGC; XP, group G
Parent terms: is a xeroderma pigmentosum
Evidence codes: IAGP association of genotype and phenotype; ISO sequence orthology

Genes annotated directly (1):
- Ercc5 (excision repair cross-complementing rodent repair deficiency, complementation group 5): IAGP from MouseDO; ISO from CTD; ISO from OMIM
